Organism: Pseudomonas aeruginosa PAO1
Source: Gene Ontology annotations
Aspect: biological process
Evidence codes: IEA electronic annotation

Genes annotated directly (1):
- PA0608 (phosphoglycolate phosphatase): involved in, IEA

GO term: glycolate biosynthetic process
The chemical reactions and pathways resulting in the formation of glycolate, the anion of hydroxyethanoic acid (glycolic acid).
Identifier: GO:0046295
Synonyms: glycolate anabolism; glycolate biosynthesis; glycolate formation; glycolate synthesis
Parent terms: is a glycolate metabolic process; is a primary alcohol biosynthetic process; is a monocarboxylic acid biosynthetic process
